# 3'-UTR-mediated mRNA stabilization

Organism: Candida parapsilosis CDC317
Source: Gene Ontology annotations
Aspect: biological process
Evidence codes: IEA electronic annotation

An mRNA stabilization process in which one or more RNA-binding proteins associate with the 3'-untranslated region (UTR) of an mRNA.

Genes annotated directly (1):
- CPAR2_600900 (uncharacterized protein): acts upstream of or within, IEA

Identifier: GO:0070935
Synonyms: 3'-untranslated region-mediated mRNA stabilization
Parent terms: is a mRNA stabilization
